Organism: Homo sapiens
Source: Harmonizome dataset GO Biological Process Annotations 2025
Set type: biological process
Association: gene-biological process associations from curated gene annotations
Measurement: association by literature curation

Genes (53):
ABL1, CDC42, KANK1, FGG, WASHC2C, TRIOBP, FERMT2, ILK, CALR, SPRY4, EFNA5, NRP1, ITGB1BP1, PKP2, DOCK5, DOCK1, CASS4, APOA1, ACTN4, CORO1C, TESK1, C1QBP, CSPG5, RREB1, CRK,
RCC2, GBP1, P4HB, TACSTD2, PDPN, CRKL, HTN1, NCOA3, CARMIL1, ARHGEF7, MYOC, FGA, NEDD9, FLNA, FBLN1, MYADM, CIB1, OLFM4, PTK2, RNASE1, LIMS2, MDK, DMTN, MELTF, AP1AR,
LIMS1, FGB, S100A10

Gene list: regulation of substrate adhesion-dependent cell spreading
Any process that modulates the frequency, rate or extent of substrate adhesion-dependent cell spreading. (Gene Ontology, GO_1900024)
Link: http://amigo.geneontology.org/amigo/term/GO:1900024
